# positive regulation of motile cilium assembly

Organism: Rattus norvegicus
Source: Gene Ontology annotations
Aspect: biological process
Evidence codes: IEA electronic annotation; ISO sequence orthology; ISS sequence or structural similarity

Any process that activates or increases the frequency, rate or extent of motile cilium assembly.

Genes annotated directly (2):
- Htt (huntingtin): acts upstream of or within, ISO
- Zmynd10 (zinc finger, MYND-type containing 10): involved in, ISS; IEA; ISO

Identifier: GO:1905505
Parent terms: is a positive regulation of cilium assembly; is a regulation of motile cilium assembly
Regulates: positively regulates motile cilium assembly
